Organism: Xenopus laevis
Source: Alliance of Genome Resources disease annotations
Further genes annotated only to more specific terms: 928
Evidence codes: IEA electronic annotation

Associated genes (1):
- sult1a1.S (sulfotransferase family 1A member 1 S homeolog): implicated via orthology, IEA based on SULT1A1 (Hsa)

Disease: benign neoplasm
A disease of cellular proliferation that results in abnormal growths in the body which lack the ability to metastasize.
Identifier: DOID:0060072
Synonyms: benign neoplasms
Parent terms: is a disease of cellular proliferation
Child terms with annotated genes: cell type benign neoplasm (755); organ system benign neoplasm (485); hamartoma (38)
